# voltage-gated potassium channel complex

Organism: Homo sapiens
Source: Harmonizome dataset GO Cellular Component Annotations
Set type: cellular component
Association: gene-cellular component associations from curated gene annotations
Measurement: association by literature curation

A protein complex that forms a transmembrane channel through which potassium ions may cross a cell membrane in response to changes in membrane potential. (Gene Ontology, GO_0008076)

Genes (81):
- KCNC3 (potassium voltage-gated channel subfamily C member 3)
- KCNIP1 (potassium voltage-gated channel interacting protein 1)
- KCNC1 (potassium voltage-gated channel subfamily C member 1)
- KCNG2 (potassium voltage-gated channel modifier subfamily G member 2)
- KCNB1 (potassium voltage-gated channel subfamily B member 1)
- KCNE2 (potassium voltage-gated channel subfamily E regulatory subunit 2)
- KCNJ11 (potassium inwardly rectifying channel subfamily J member 11)
- KCNJ3 (potassium inwardly rectifying channel subfamily J member 3)
- CNTNAP1 (contactin associated protein 1)
- KCNIP4 (potassium voltage-gated channel interacting protein 4)
- ABCC8 (ATP binding cassette subfamily C member 8)
- KCNK6 (potassium two pore domain channel subfamily K member 6)
- KCNJ16 (potassium inwardly rectifying channel subfamily J member 16)
- KCNE1 (potassium voltage-gated channel subfamily E regulatory subunit 1)
- KCNE5 (potassium voltage-gated channel subfamily E regulatory subunit 5)
- KCNS1 (potassium voltage-gated channel modifier subfamily S member 1)
- KCNJ2 (potassium inwardly rectifying channel subfamily J member 2)
- KCNIP2 (potassium voltage-gated channel interacting protein 2)
- CNTNAP2 (contactin associated protein 2)
- KCNQ1 (potassium voltage-gated channel subfamily Q member 1)
- KCNT2 (potassium sodium-activated channel subfamily T member 2)
- NOS1AP (nitric oxide synthase 1 adaptor protein)
- KCNB2 (potassium voltage-gated channel subfamily B member 2)
- KCNE3 (potassium voltage-gated channel subfamily E regulatory subunit 3)
- CNTN2 (contactin 2)
- KCNJ5 (potassium inwardly rectifying channel subfamily J member 5)
- KCNQ4 (potassium voltage-gated channel subfamily Q member 4)
- KCNT1 (potassium sodium-activated channel subfamily T member 1)
- KCNIP3 (potassium voltage-gated channel interacting protein 3)
- KCNQ3 (potassium voltage-gated channel subfamily Q member 3)
- KCNC4 (potassium voltage-gated channel subfamily C member 4)
- KCNS2 (potassium voltage-gated channel modifier subfamily S member 2)
- KCNH2 (potassium voltage-gated channel subfamily H member 2)
- KCNJ6 (potassium inwardly rectifying channel subfamily J member 6)
- ABCC9 (ATP binding cassette subfamily C member 9)
- KCNV1 (potassium voltage-gated channel modifier subfamily V member 1)
- DLG2 (discs large MAGUK scaffold protein 2)
- KCNH1 (potassium voltage-gated channel subfamily H member 1)
- KCNK1 (potassium two pore domain channel subfamily K member 1)
- KCNN1 (potassium calcium-activated channel subfamily N member 1)
- KCNJ8 (potassium inwardly rectifying channel subfamily J member 8)
- KCNQ5 (potassium voltage-gated channel subfamily Q member 5)
- KCNC2 (potassium voltage-gated channel subfamily C member 2)
- KCNA5 (potassium voltage-gated channel subfamily A member 5)
- KCNMB4 (potassium calcium-activated channel subfamily M regulatory beta subunit 4)
- KCNQ2 (potassium voltage-gated channel subfamily Q member 2)
- KCNG3 (potassium voltage-gated channel modifier subfamily G member 3)
- KCNMB2 (potassium calcium-activated channel subfamily M regulatory beta subunit 2)
- KCNU1 (potassium calcium-activated channel subfamily U member 1)
- KCNA4 (potassium voltage-gated channel subfamily A member 4)
- KCNMB3 (potassium calcium-activated channel subfamily M regulatory beta subunit 3)
- KCNV2 (potassium voltage-gated channel modifier subfamily V member 2)
- LRRC26 (leucine rich repeat containing 26)
- KCNJ1 (potassium inwardly rectifying channel subfamily J member 1)
- AKAP9 (A-kinase anchoring protein 9)
- KCNA7 (potassium voltage-gated channel subfamily A member 7)
- KCND3 (potassium voltage-gated channel subfamily D member 3)
- KCNA6 (potassium voltage-gated channel subfamily A member 6)
- KCNA3 (potassium voltage-gated channel subfamily A member 3)
- KCNA1 (potassium voltage-gated channel subfamily A member 1)
- KCNH5 (potassium voltage-gated channel subfamily H member 5)
- KCNS3 (potassium voltage-gated channel modifier subfamily S member 3)
- CTTN (cortactin)
- KCNMA1 (potassium calcium-activated channel subfamily M alpha 1)
- HCN2 (hyperpolarization activated cyclic nucleotide gated potassium and sodium channel 2)
- KCNN4 (potassium calcium-activated channel subfamily N member 4)
- KCNF1 (potassium voltage-gated channel modifier subfamily F member 1)
- DLG4 (discs large MAGUK scaffold protein 4)
- KCNH4 (potassium voltage-gated channel subfamily H member 4)
- KCND1 (potassium voltage-gated channel subfamily D member 1)
- KCNAB2 (potassium voltage-gated channel subfamily A regulatory beta subunit 2)
- KCNG1 (potassium voltage-gated channel modifier subfamily G member 1)
- DPP6 (dipeptidyl peptidase like 6)
- KCNMB1 (potassium calcium-activated channel subfamily M regulatory beta subunit 1)
- KCNK2 (potassium two pore domain channel subfamily K member 2)
- KCNJ4 (potassium inwardly rectifying channel subfamily J member 4)
- KCND2 (potassium voltage-gated channel subfamily D member 2)
- KCNA2 (potassium voltage-gated channel subfamily A member 2)
- KCNA10 (potassium voltage-gated channel subfamily A member 10)
- KCNJ14 (potassium inwardly rectifying channel subfamily J member 14)
- KCNG4 (potassium voltage-gated channel modifier subfamily G member 4)

Link: http://amigo.geneontology.org/amigo/term/GO:0008076
